regulation of extrinsic apoptotic signaling pathway in absence of ligand (GO:2001239)
Mus musculus, miEAA, GO Annotations indirect mature

microRNAs (4):
mmu-miR-1192, mmu-miR-24-3p, mmu-miR-495-3p, mmu-miR-690
